# mRNA_POU5F1_16767105

Organism: Homo sapiens
Source: Harmonizome dataset ESCAPE Omics Signatures of Genes and Proteins for Stem Cells
Set type: PubMedID
Association: gene-PubMedID associations by PubMedID of publication reporting gene signature
Measurement: association by data aggregation

Positive association (432):
A2M, AASDHPPT, ABCG1, ABHD10, ABTB3, ACACB, ACOT1, ACP6, ACTN3, ADAP1, AKAP12, AKR1B1, AKR1B10, ALDH2, ALDOC, AMPD3, ANO9, APLP1, APOE, APOOL, ARL4A, ARMCX2, ARRDC3, ATP1B1, ATP6AP2,
AZIN2, B3GNT1, B4GALNT4, BBS2, BCAR3, BHLHE40, BID, BNC2, BNIP3, BTBD2, BUB1, C16orf54, C1orf159, CALCA, CAPN5, CAPN7, CAVIN1, CBR3, CCDC3, CCN2, CD68, CDYL2, CECR2, CELF5, CENPK,
CENPV, CEP55, CHAC1, CLCN2, CLCN6, CLK1, CLMB, CLNS1A, CMTM6, CNPY1, CNTFR, COBL, COQ8A, COX6B2, COXFA4L2, CPE, CRABP1, CRIPTO, CRMP1, CRYL1, CSAD, CTBP2, CTH, CYP2C8, CYP2S1,
DALRD3, DAPP1, DCBLD1, DCPH1, DEF6, DHRS7, DHTKD1, DLC1, DLL1, DMD, DNAJC6, DOCK6, DPPA5, DPY30, DPYS, DPYSL3, DTX1, DVL2, E2F2, EEFSEC, EGR1, EIF4B, ELL2, EMP1, ENO3,
ENOPH1, ENOX1, ENPP3, EPCAM, EPDR1, EPHA2, EPHA4, EPHX2, ESRP1, ETFBKMT, ETV4, ETV5, EVC, FAH, FBLIM1, FBLN1, FEZ1, FGF17, FGF19, FGF4, FHOD3, FOXP1, FRS3, FRY, FSTL1,
FXYD1, FZD5, FZD7, G2E3, GALNT12, GAS5, GBX2, GDF3, GFOD1, GFPT2, GID8, GJC1, GLI2, GLUL, GMCL1, GNA14, GNG3, GNGT2, GPD2, GPRASP2, GPT2, GRB10, GRTP1, GSR, GSTT2,
GTPBP10, GTSF1, GTSF1L, HACL1, HAUS5, HCK, HDAC11, HELB, HES6, HEXB, HIBADH, HIKESHI, HMCES, HPCA, HSD17B11, HSD17B14, HSF2BP, ICAM1, IER2, IFITM1, IFITM3, IFRD1, IGFBP5, IGSF21, IKBKB,
IL17RD, INA, INHBB, ITM2A, ITPKA, ITPR1, IVNS1ABP, JADE2, JAM2, KANK2, KBTBD11, KCNK5, KDELR3, KDM2B, KIT, KLF10, KLF2, KLF4, KLF5, KLHL24, KLHL8, KLK8, LAMA1, LAPTM4B, LARS2,
LEF1, LEFTY1, LGALS3, LIFR, LIPH, LOXL2, LRP11, LRRC34, LTBP4, LY6G6D, MANBA, MAPT, MCAM, MCF2, MCF2L, METTL18, MICAL1, MID1IP1, MKRN1, MLLT11, MMP2, MORC1, MOV10, MRAS, MSANTD3,
MUTYH, MXI1, MYC, MYCN, MYL4, MYO1F, NDC1, NDRG2, NEFH, NEUROD1, NGFR, NID2, NIT2, NME7, NMNAT2, NNT, NODAL, NOS3, NOTCH4, NOTUM, NPHS1, NR0B1, NR1D2, NRTN, NTN1,
OIP5, OOEP, OTX2, PAK1, PALLD, PARP12, PATL2, PAX6, PCMTD2, PCOLCE, PCOLCE2, PCSK6, PCYT1B, PDE1B, PDK1, PDK3, PDZD4, PFKP, PGAP6, PHC1, PITPNC1, PITX2, PLA2G1B, PLCD3, PLCH1,
PLXDC1, POC5, POLA1, POLE, POLE2, POLI, POLR3GL, POMT1, PORCN, POU4F2, POU5F1, PPM1J, PPP1R1A, PRDM5, PRELID2, PRPS2, PRR15L, PRUNE2, PSMA8, PSPH, PTCH1, PTP4A3, PYCARD, QDPR, RAD51C,
RAPGEF3, RARA, RARG, RASGRP2, RBMXL2, RBPMS2, REST, RETSAT, REXO2, RIC8B, RIGI, RIMKLB, RMND5B, RNF13, RPAP1, RPS6KA2, RPS6KA4, SALL1, SAP30, SBK1, SCHIP1, SCPEP1, SEMA4A, SEMA5B, SEPTIN1,
SFRP1, SFRP2, SGK1, SINHCAF, SIRT3, SKAP2, SLC12A8, SLC17A9, SLC27A2, SLC29A1, SLC2A8, SLC35F2, SLC39A14, SLC47A1, SLC7A3, SLC7A7, SMARCD1, SMARCD3, SMO, SMTNL2, SNHG6, SNHG8, SNORD22, SNTA1, SOCS2,
SOHLH2, SORT1, SOX3, SPG21, SPINK1, SPIRE2, SPP1, SPTBN4, SRSF2, STAG3, STAMBPL1, STMN2, STOML1, SUGP2, SULF1, SYCE3, TCEA3, TCL1A, TCP11L2, TDH, TDRD12, TET2, TEX14, TGIF1, TGM1,
TGM3, TLE5, TM7SF3, TMEFF1, TMEM14A, TMEM170A, TMEM209, TMEM39A, TMEM88, TMEM94, TNFSF13, TNFSF8, TOPBP1, TRH, TRIM13, TRIM63, TRIML1, TRPS1, TSACC, TSPAN7, TUBA4A, TUG1, TXNIP, TYRO3, UBA3,
UBR7, UCHL1, USP11, USP28, UTF1, UTRN, VAX2, VEGFC, VPS26A, WASF1, XKR5, ZBTB8A, ZC3H7B, ZCCHC3, ZFP42, ZFP57, ZFTA, ZIC3, ZMYM3, ZMYND8, ZNF296, ZNF365, ZNF383, ZNF423, ZNF428,
ZNF451, ZNF473, ZNF653, ZNF7, ZNF740, ZNF799, ZSWIM1

Negative association (360):
AAK1 ABHD5 ACADVL ACSL4 ACTA1 ADGRL2 ADRA2B AGGF1 AKT1 AMN AMOTL2 ANAPC10 ANXA1 ANXA3 ANXA5 APP ARHGAP21 ARHGAP9 ARHGEF16 ARPC2 ASL ATN1 ATRX B2M BACH1
BAG5 BBX BCL11B BCOR BHMT BICD2 BMP1 BMP8B BPNT2 BTG2 CACNB3 CALD1 CALM3 CAMKK2 CAPN6 CARD10 CASD1 CASP8AP2 CBLN1 CBX4 CCDC186 CCDC43 CCN1 CD164 CD2AP
CDA CDC42EP1 CDC50A CDH5 CDKN1A CDKN1C CDX2 CEBPB CEMIP2 CERS2 CIDEA CITED1 CLCN5 CLDN3 CLDN4 CLDN6 CLDN7 CLDND1 CLN6 CLU CNN2 COG7 COL4A1 COL4A2 COMMD7
COTL1 CPD CPM CREB3 CRISPLD2 CRLF2 CRYZ CSDE1 CSF1 CSNK1G1 CSRP1 CYBA DDAH1 DDX3Y DGCR8 DKK1 DLX3 DMRT1 DNAJC12 DUSP3 DUSP4 DUSP9 DYNLL2 DYNLT3 DYRK2
DYSF ECHDC2 EFHD2 EFNB1 EHD2 EIF4G3 ELMO3 EOMES EPB41L1 ERBB3 ERRFI1 ESX1 EXOC3L4 EXOC6 EXTL1 F11R FABP3 FABP5 FADS2 FADS6 FBXL12 FBXO21 FEM1B FGFBP1 FGFR2
FHL1 FHOD1 FKRP FNDC3B FUT8 FXYD2 FXYD6 GADD45G GALE GATA1 GATA2 GFPT1 GJB2 GJB3 GJB5 GLRX GPRC5C GRHL3 GRIN1 GSN GSTK1 GSTT1 H1-2 HACD1 HAND1
HEXA HIC2 HK1 HMGB3 HMGCS1 HMOX1 HPN HSDL1 HSPA1B HSPB2 ID2 IFT43 IGF2-AS ILK INO80D IQGAP1 IRX3 KCTD15 KHSRP KLHL13 KLHL2 KMT5A KNDC1 LARP4 LBH
LCP1 LDLRAP1 LGALS1 LIMD1 LMNA LONRF3 LPGAT1 LPP LRRFIP1 LSR LXN MAPK13 MAT2A MB21D2 MBNL3 MDFIC MDM2 METTL26 METTL27 MEX3B MFN2 MGAT4B MGLL MIB1 MICU2
MOGAT2 MORC4 MTA3 MYCBP MYH9 MYL3 NAP1L1 NAPG NBEAL1 NCKAP1 NCOA2 NFKBIZ NOL4L NPTN NRK NUAK1 NUDT18 OPLAH ORMDL3 OSBPL9 OTUD1 P2RX4 PAPPA2 PARD6B PARVA
PCGF5 PCM1 PCSK1N PCYT2 PDGFRB PDLIM2 PEG10 PELO PHC2 PHLDA1 PHLDA2 PIK3R3 PLAC1 PLCD1 PLET1 PLK2 PMP22 PMVK PODXL PPP2R5E PRAG1 PRAMEF12 PRMT2IP PRSS8 PRTG
PTP4A2 PTPN11 PTPN12 PURB PYGL R3HCC1 RAB10 RAB20 RAB33B RAB3IL1 RAB5A RAB6B RAI1 RAPGEF2 RASSF8 RBM4 RBMS1 RBP1 RFLNB RHOB RHOU RHPN2 RIN1 RIPK4 RLIG1
RNF128 RNF213 RNF7 ROCK1 RRAGD RYK S100A11 S100A13 S100A6 SBSN SCN1B SCT SDC4 SELENON SELENOT SEMA4C SEPTIN4 SERPINE1 SERPINH1 SETD7 SFMBT2 SH3BP1 SH3GLB1 SLC25A10 SLC25A20
SLC25A24 SLC30A2 SLC38A4 SLC40A1 SLC4A2 SMAD6 SNX7 SON SORBS1 SORL1 SPARC SRI SSBP3 ST8SIA1 STARD10 STARD8 SUV39H1 SYDE2 TAB2 TAGLN TAX1BP3 TCEAL9 TCIM TEAD4 TFDP1
TFPI TGM2 THAP1 TIGD2 TIMM22 TLE6 TM6SF1 TMCC3 TMED5 TMEM263 TMEM37 TMEM41B TMEM98 TNNC1 TNNT1 TNNT3 TPM4 TRIM47 TRPV2 TSPAN9 TST TUSC3 UNC5B USP2 VAMP8
VEGFA VNN1 WNK3 WNT7B XIAP ZBTB10 ZFAND3 ZFPM1 ZSWIM8 ZYX

Study: PMID:16767105
